Organism: Homo sapiens
Source: Harmonizome dataset Pathway Commons Protein-Protein Interactions
Set type: interacting protein
Association: protein-protein associations from low-throughput or high-throughput protein-protein interaction data
Measurement: association by data aggregation

Genes (822):
AARS2, AASS, ABCA1, ABCA9, ABCB1, ABCB7, ABCE1, ABRA, ACACA, ACACB, ACAD9, ACADVL, ACLY, ACOT9, ACSL5, ACTA1, ACTC1, ACTG1, ACTN1, ACTR1B, ADAMTS20, ADNP, AFG3L2, AGK, AGPAT1,
AHCY, AHNAK, AHNAK2, AHSG, AIFM1, AIFM2, AJAP1, AKT1, ALDH18A1, ALDH1B1, ALDH1L2, ALDH2, ALDH8A1, ALDOA, ALPK3, ANKFY1, ANLN, ANXA1, ANXA3, ANXA5, AP1G2, AP2M1, AP3B1, AP4B1, APMAP,
APP, ARF1, ARF4, ARFGAP1, ARG1, ARID4B, ARID5B, ASL, ASNS, ATAD3A, ATAD3B, ATF2, ATG13, ATM, ATP1A1, ATP2A2, ATP2A3, ATP5F1A, ATP5F1B, ATP5F1C, ATP5MG, ATP5PB, ATP5PD, ATP5PO, ATP6V1D,
BAHCC1, BASP1, BCAP31, BICRA, BPTF, BRD10, BRWD1, BSG, BUB1, C1QBP, C4A, CACNA1G, CALCOCO2, CALD1, CALM1, CALML5, CALR, CALU, CAMK2G, CANX, CAP1, CAPN2, CAVIN3, CBFB, CBR1,
CCM2L, CCT2, CCT3, CCT4, CCT5, CD44, CDC26, CDC42EP1, CDK2, CDK5RAP2, CDV3, CENPV, CEP170, CEP55, CFAP91, CFL1, CHAF1B, CHCHD1, CKAP4, CKAP5, CLEC11A, CLIC1, CLPX, CLSTN1, CNOT11,
CNOT4, CNP, CNTN5, COLGALT1, COPA, COPE, COPG2, COQ8A, COX4I1, COX6C, CPSF2, CPT2, CROCC, CS, CSF1, CSMD2, CTBP1, CTNNB1, CTNND1, CTR9, CTTN, CYBA, CYC1, CYCS, CYFIP1,
CYFIP2, CYP2U1, DACT1, DAP3, DBT, DDB1, DDOST, DDX24, DDX28, DDX39B, DDX3X, DDX47, DDX5, DDX51, DENND3, DENND6B, DES, DHX16, DHX30, DHX58, DIAPH1, DIP2B, DIRAS2, DIS3, DLD,
DNAH8, DNAJA1, DNAJA3, DNAJB12, DPM1, DPM3, DSC1, DUSP15, DYNC1LI1, DYNLRB1, ECH1, ECI1, EEF1D, EEF1G, EEF2, EFTUD2, EGFR, EHHADH, EIF3L, EIF5A, ELFN1, ENO1, ENO2, EP400, EPC1,
ERAL1, ERBIN, ERLIN2, ERO1A, ERP29, ERP44, ETFA, ETV3, ETV6, EXOSC1, FAF2, FAM117B, FANCM, FARS2, FARSA, FASTKD1, FASTKD2, FERMT3, FH, FKBP4, FKBP9, FLAD1, FLNA, FN1, FOSL2,
FOXC2, FOXO3, FRMD6, FRMPD4, FSCN1, FUBP1, FZD10, FZR1, GABRR1, GADD45GIP1, GANAB, GAPDH, GEMIN5, GFPT1, GLDC, GLS, GLUD1, GLUD2, GNB2, GPR158, GRPEL1, GRSF1, GSK3B, GSTP1, GTF2I,
GTF3C4, GTPBP10, GYG1, GYS1, H1-1, H2AC19, H2AC4, H2AZ1, H2BC14, H2BC3, H3-3A, HACD3, HADHA, HADHB, HARS2, HBA2, HCFC2, HDHD5, HELLS, HEXA, HEXB, HIRA, HNRNPC, HNRNPDL, HNRNPH1,
HNRNPH3, HNRNPR, HOXA10, HOXB5, HSD17B10, HSD17B4, HSP90AA1, HSP90AB1, HSP90B1, HSPA1B, HSPA9, HSPB1, HSPD1, HSPE1, HSPH1, IGF2BP2, IGHA1, IGKC, IL16, IL1B, IMMT, INSM1, IPO5, IQGAP3, ISCA1,
ITGA2, ITGAL, ITGB1, ITGB4, JUN, KALRN, KANK2, KARS1, KCNG3, KHSRP, KIAA0319, KIF12, KIF20B, KIF2A, KLF10, KMT2A, KPNB1, KRT18, KRT7, KRT77, KRT8, LARS1, LAS1L, LBR, LBX2,
LCN12, LDHA, LDHAL6A, LDHB, LETM1, LGALS1, LGALS7B, LIG4, LIMS1, LONP1, LOX, LRP1B, LRPPRC, LRRC47, LRRK2, LUZP1, MAGEB10, MAGED2, MAGI1, MALSU1, MAP1A, MAP3K1, MAP3K5, MAP3K7, MAP7D1,
MARCKS, MAST4, MATN4, MAX, MCAT, MCCC2, MCF2L2, MCM3, MCM4, MCTP2, MCU, MDH2, MDM2, ME2, MED12L, METTL17, MFHAS1, MIB1, MIDEAS, MMAB, MMS19, MMUT, MOGS, MOV10, MRGBP,
MRM1, MRM3, MRPL1, MRPL10, MRPL11, MRPL12, MRPL13, MRPL14, MRPL15, MRPL16, MRPL17, MRPL18, MRPL19, MRPL2, MRPL20, MRPL21, MRPL22, MRPL24, MRPL27, MRPL28, MRPL3, MRPL32, MRPL37, MRPL39, MRPL4,
MRPL40, MRPL41, MRPL43, MRPL44, MRPL46, MRPL47, MRPL48, MRPL49, MRPL50, MRPL51, MRPL54, MRPL55, MRPL58, MRPL9, MRPS10, MRPS11, MRPS14, MRPS15, MRPS16, MRPS17, MRPS18A, MRPS18B, MRPS2, MRPS21, MRPS22,
MRPS23, MRPS24, MRPS25, MRPS26, MRPS27, MRPS28, MRPS30, MRPS31, MRPS34, MRPS35, MRPS5, MRPS6, MRPS7, MRPS9, MRRF, MRTFA, MSH2, MSH5, MTA2, MTG1, MTHFD2, MTIF2, MTPAP, MTRES1, MTRF1,
MUC3A, MUC5AC, MYC, MYDGF, MYH2, MYH4, MYL1, MYL6, MYO18A, MYO1B, MYO1C, MYO1D, NACA, NAIP, NAT1, NAV3, NCLN, NCOR1, NCOR2, NDUFA13, NDUFA9, NDUFAF3, NDUFB4, NDUFS1, NDUFS2,
NDUFS3, NDUFS8, NDUFV1, NEDD8, NFIL3, NGRN, NIPSNAP1, NIPSNAP2, NME2P1, NME4, NOA1, NOMO2, NPC1L1, NPEPPS, NPR1, NPTX2, NRDC, NSFL1C, NSUN4, NTPCR, NUCLEOLIN, NUP107, NUP133, NUP160, NUP98,
OAT, OBSCN, OPHN1, OTUD4, OXA1L, P4HB, PA2G4, PADI2, PALD1, PARP1, PARP6, PARS2, PCBP1, PCBP2, PCCB, PCNA, PDCD10, PDHA2, PDIA3, PDIA4, PDK3, PDLIM4, PDS5B, PFAS, PFDN2,
PFKP, PFN1, PGAM1, PGAM5, PGD, PGK1, PGM3, PHB1, PHB2, PHF20, PHF6, PITX2, PKM, PLA2G4A, PLAA, PLEKHH1, PLOD2, PLPBP, PML, PMPCA, PMPCB, PNPT1, POLD1, POLDIP2, POLG,
POLR3A, POLRMT, POP4, PPA2, PPIA, PPIB, PPIF, PPIP5K2, PPP2R3B, PRDX3, PRDX4, PRDX5, PREX2, PRG4, PRKAR1B, PRKDC, PRKN, PRORP, PRPF6, PRR11, PRRC2A, PSMA3, PSMC1, PSMC6, PSMD2,
PSMD5, PSMD6, PTBP1, PTCD1, PTCD3, PTGS2, PTPN1, PUS1, PUSL1, PYCR1, PYCR2, PYGB, PYGM, QPCTL, RAB11A, RAB11FIP5, RAB14, RAB2A, RAB2B, RAB7A, RACK1, RAD50, RAG1, RALGAPA1, RARS1,
RARS2, RBFA, RBFOX2, RBM10, RBM39, RCC1L, RFX7, RHOC, RIMS2, RO60, RPA1, RPL10A, RPL11, RPL12, RPL13, RPL14, RPL19, RPL23, RPL23A, RPL24, RPL26L1, RPL3, RPLP0, RPN1, RPP30,
RPRD2, RPS11, RPS14, RPS15A, RPS16, RPS19, RPS2, RPS20, RPS21, RPS23, RPS27, RPS27L, RPS3, RPS3A, RPS4Y1, RPS5, RPS7, RPS8, RPUSD3, RPUSD4, RRM1, RRP1B, RTN4, RUNX1, RUNX2,
S100A10, S100A11, S100A2, SACS, SAMD9L, SAMHD1, SARS2, SBNO2, SCMH1, SDF4, SDHA, SEC11C, SENP3, SERPINH1, SETX, SF3B2, SF3B3, SFN, SFXN1, SGO2, SGTA, SH3RF1, SHANK2, SHE, SHMT2,
SIPA1L3, SIRT7, SKIC8, SLC25A1, SLC25A10, SLC25A11, SLC25A12, SLC25A13, SLC25A18, SLC25A22, SLC25A3, SLC25A4, SLC25A5, SLC25A6, SLC2A1, SLC3A2, SLFN5, SLIRP, SMAP1, SMARCA5, SMC6, SMTN, SMYD4, SNRPD2, SNRPF,
SNX19, SPATA31H1, SPTLC1, SQOR, SSBP1, SSR4, SSRP1, ST6GALNAC6, STAU1, STIP1, STOML2, SUCLA2, SUCLG1, SUCLG2, SUMO1, SUMO2, SUMO3, SUPV3L1, SYNE1, TACSTD2, TAF2, TAGLN2, TARS1, TARS2, TBL2,
TCP1, TDG, TEFM, TENM2, TEX2, TFAM, TFB1M, TFRC, THNSL1, THOC1, TIMM21, TIMM9, TMED10, TMEM131L, TMLHE, TMPRSS11A, TMX1, TNFRSF18, TNPO1, TNR, TNS2, TOP1, TOR1AIP1, TP53, TPH1,
TPI1, TPM1, TPM3, TPM4, TPP1, TRABD2A, TRAK1, TRAP1, TRMT10C, TRPM1, TRRAP, TRUB2, TUBA1A, TUBA4A, TUBB, TUBB2A, TUBB3, TUBB6, TUBG1, TUFM, TWF2, TWNK, TXN, TXNDC5, UBA1,
UBA5, UBA52, UBC, UBE3C, UBTF, UBXN1, ULK1, UQCRC1, UQCRC2, UQCRFS1, USP10, USP36, USP48, VAPA, VARS1, VARS2, VDAC1, VDAC2, VDAC3, VIM, VPS4A, WASF1, WASF2, WDFY3, WDR5,
WIPF1, XKRX, XYLT1, YAF2, YARS2, YME1L1, YWHAB, YWHAE, YWHAG, YWHAZ, ZBTB18, ZBTB40, ZC3H18, ZC3H7B, ZFHX3, ZNF106, ZNF354B, ZNF541, ZNF586, ZNF703, ZNF740, ZZEF1

Set: HK1
hexokinase 1. Hexokinases phosphorylate glucose to produce glucose-6-phosphate, the first step in most glucose metabolism pathways. This gene encodes a ubiquitous form of hexokinase which localizes to the outer membrane of mitochondria. Mutations in this gene have been associated with hemolytic anemia due to hexokinase deficiency. Alternative splicing of this gene results in five transcript variants which encode different isoforms, some of which are tissue-specific. Each isoform has a distinct N-terminus; the remainder of the protein is identical among all the isoforms. A sixth transcript variant has been described, but due to the presence of several stop codons, it is not thought to encode a protein. [provided by RefSeq, Apr 2009] (NCBI Entrez Gene Database, 3098)
Link: http://www.ncbi.nlm.nih.gov/gene/3098
